# PHENAZINE-2,3-DIAMINE

Organism: Homo sapiens
Source: DGIdb

Targets (4):
- APBA1 (amyloid beta precursor protein binding family A member 1): DTC
- CACNA1B (calcium voltage-gated channel subunit alpha1 B): DTC
- MAPT (microtubule associated protein tau): DTC
- PLK1 (polo like kinase 1): DTC
